GO0033674 positive regulation of kinase activity
Homo sapiens, miEAA, miRWalk GO mature

microRNAs (14):
hsa-miR-192-5p hsa-miR-30a-5p hsa-miR-1-3p hsa-miR-132-3p hsa-miR-92a-3p hsa-miR-16-5p hsa-miR-103a-3p hsa-miR-373-3p hsa-miR-375-3p hsa-miR-34a-5p hsa-miR-215-5p hsa-miR-124-3p hsa-miR-210-3p hsa-miR-335-5p
